microRNA set: PCDH17
Species: Homo sapiens
Database: miEAA, NPInter mature

microRNAs (70):
hsa-miR-29b-2-5p, hsa-miR-154-3p, hsa-miR-330-3p, hsa-miR-3149, hsa-miR-4282, hsa-miR-3164, hsa-miR-557, hsa-miR-642a-5p, hsa-miR-507, hsa-miR-298, hsa-miR-548e-3p, hsa-miR-634, hsa-miR-30b-3p, hsa-miR-4263, hsa-miR-548f-3p, hsa-miR-190a-5p, hsa-miR-9-3p, hsa-miR-23b-3p, hsa-miR-10b-3p, hsa-miR-30c-1-3p, hsa-miR-199a-3p, hsa-miR-190b-5p, hsa-miR-512-3p, hsa-miR-522-3p, hsa-miR-641,
hsa-miR-3136-5p, hsa-miR-4251, hsa-miR-1825, hsa-miR-567, hsa-miR-452-3p, hsa-miR-30e-3p, hsa-miR-892c-3p, hsa-miR-3065-3p, hsa-miR-33a-3p, hsa-miR-548a-3p, hsa-miR-127-3p, hsa-miR-297, hsa-miR-30a-3p, hsa-miR-548o-3p, hsa-miR-579-3p, hsa-miR-936, hsa-miR-29a-3p, hsa-miR-4676-3p, hsa-miR-3134, hsa-miR-29c-3p, hsa-miR-551b-3p, hsa-miR-3129-5p, hsa-miR-23a-3p, hsa-miR-371a-3p, hsa-miR-548g-3p,
hsa-miR-616-3p, hsa-miR-3185, hsa-miR-19a-3p, hsa-miR-199b-3p, hsa-miR-889-3p, hsa-miR-19b-1-5p, hsa-miR-3163, hsa-miR-450b-3p, hsa-miR-30d-3p, hsa-miR-2276-3p, hsa-miR-130a-3p, hsa-miR-589-3p, hsa-miR-3171, hsa-miR-150-3p, hsa-miR-561-3p, hsa-miR-1323, hsa-miR-222-3p, hsa-miR-590-3p, hsa-miR-224-3p, hsa-miR-19b-2-5p
